ZNF84 (zinc finger protein 84)
Homo sapiens, ChEA3 tissue library, heart

Content: genes co-expressed with the factor in samples of this tissue

Co-expressed genes (300):
SF3B1, TIA1, ZNF594, VPS54, TOP2B, ZFP62, NUDT21, CCDC14, MATR3, XPO1, THAP12, MIB1, CCNT2, CEP57, SIKE1, PANK3, IREB2, NHLRC3, IFT88, WDR48, CMTR2, ZNF12, ETNK1, ELMOD2, ZNF33A,
RBAK, ZNF606, ZNF146, LRP6, ZNF300, ATF7IP, TP53BP1, U2SURP, SPIN1, ZNF33B, SMAD5, CEP162, MBTD1, CTNNB1, USP1, TPR, CEP290, ZFYVE16, NSD3, HECTD2, ARL5B, AASDH, N4BP2, MAPK8, TUT4,
DZIP3, TARBP1, ICE2, FIGNL1, UBTD2, SH3YL1, WDR35, TCF12, ZNF432, KMT5B, FANCL, PRP4K, SMARCAD1, RYK, CGGBP1, PPP4R3A, PRPF39, ZBTB34, ZNF616, KCTD3, RLF, MLH3, TPP2, PDS5B, CPSF6,
ICE1, ZDHHC17, ZNF776, CCDC88A, STAG1, MIS18BP1, ZFP37, CASD1, OSBPL9, RFX3, ATF2, HNRNPH1, ZBTB33, PJA2, RANBP2, MAP3K7, PTAR1, ZNF501, LRPPRC, PMS1, DDX17, THUMPD1, ZSCAN12, CNOT6, FREM1,
MTMR4, CSRNP3, ZNF518B, THOC1, MAN1A2, ZNF138, HNRNPR, ZNF510, ADGRL2, UBXN7, RALGPS2, DMTF1, ZBTB5, NBAS, TASOR, MAGI3, ZNF627, SCAF11, SAXO6, CDK19, TTC3, ULK2, SETDB1, DDX50, PKN2,
OTUD3, ATL2, RBM26, FMR1, BMPR1A, CAPN7, SUCO, ZBTB26, LRRC40, KLF12, DEK, ZNF480, NUP58, ARMCX5, ARFGEF1, DHX9, CNTRL, APAF1, ZNF770, NBN, ZNF644, POLR2B, ETAA1, TMPO, KLHL9,
ANGEL2, MED23, UNC5C, GPBP1, VPS35, FUBP1, PIK3R4, SEPTIN10, ZNF329, PPWD1, SENP7, HOOK1, DCLRE1A, PALS1, PIK3C3, ZNF443, SPICE1, SRBD1, WDR19, ZNF354C, XRCC5, ARGLU1, PTBP2, KIAA1586, PURB,
ZMYM4, GEN1, JMJD1C, HSDL1, MAP2K4, PIBF1, PAN3, ERBB4, ESCO1, CKAP5, SUDS3, NCBP1, CDC23, SEMA3D, SPATA7, HECTD1, DHX40, SETX, PRLR, HACE1, TTC14, SMAD2, OGT, SP4, PDIK1L,
SS18, FZD3, EFCAB7, RP11-382A20.3, TNKS2, NAA35, ZNF334, RBBP4, ZNF449, ATM, ZW10, ZNF266, KBTBD7, CNTLN, FAM135A, INTS2, RUFY3, ZMYM1, FAT1, BLTP1, GPSM2, EIF3E, ABI2, ARHGAP12, PCM1,
RCBTB1, NKTR, ZFYVE9, DYNC2H1, ZNF451, TTC17, NUFIP2, NUCKS1, HLTF, ZFP14, DDX6, SWT1, RIMKLB, RAD21, ZNF740, CENPC, TNKS, LZIC, NEDD1, ZC2HC1A, EPC2, DOP1A, EIF4B, TRMT11, ZNF614,
ZBTB44, ZNF426, MMP16, KBTBD2, BDP1, SPEF2, GPRASP3, MATCAP2, PYGO1, ZKSCAN8, CDKAL1, ARL10, TBL1XR1, ZNF197, ZNF737, ZNF207, RP11-437B10.1, BLOC1S5, EXOC5, RBM27, ARID4B, LRCH2, ZNF678, MKLN1, YTHDC1,
LTN1, CHD6, ZNF286A, KIAA1143, ERCC6L2, ELF2, NPHP3, TOPBP1, FAM111B, ROBO2, MYEF2, MAP3K2, GALC, BTAF1, ZNF836, LANCL1, MTNAP1, SLK, APPBP2, ZBTB10, FAN1, SUZ12, KLHL23, HNRNPK, EDNRA
